Organism: Caenorhabditis elegans
Source: Alliance of Genome Resources disease annotations
Evidence codes: IEA electronic annotation

Associated genes (1):
- age-1 (Phosphatidylinositol 3-kinase age-1): implicated via orthology, IEA based on PIK3CG (Hsa)

Disease: swine influenza
An influenza that results in infection located in respiratory tract of pigs and humans, has material basis in Influenza C virus (Gammainfluenzavirus influenzae), or has material basis in Influenza A virus (Alphainfluenzavirus influenzae) including subtypes (H1N1, H1N2, H3N1, H3N2, and H2N3), which are transmitted by direct contact with infected pigs. The infection in humans has symptom fever, has symptom lethargy, has symptom lack of appetite, has symptom coughing, has symptom runny nose, has symptom sore throat, has symptom nausea, has symptom vomiting, and has symptom diarrhea.
Identifier: DOID:0050211
Parent terms: is a influenza
